# mebendazole

Organism: Homo sapiens
Source: DSigDB
Evidence: ChEMBL activity

Targets (1):
- CYP1A2 (cytochrome P450 family 1 subfamily A member 2): AC50 3981.07 nM
